Organism: Rattus norvegicus
Source: Rat Genome Database disease ontology annotations
Evidence codes: ISO sequence orthology

Genes annotated directly (20):
- Hnf1b (HNF1 homeobox B): ISO from ClinVar PMID:15068978
- Ube3b (ubiquitin protein ligase E3B): ISO from ClinVar PMID:25741868
- Gls (glutaminase): ISO from ClinVar PMID:32641753
- Cdc42 (cell division cycle 42): ISO from ClinVar PMID:25741868
- Agk (acylglycerol kinase): ISO from ClinVar PMID:25741868
- Pex5 (peroxisomal biogenesis factor 5): ISO from ClinVar PMID:25741868
- Lmna (lamin A/C): ISO from ClinVar PMID:10080180
- B3gat3 (beta-1,3-glucuronyltransferase 3): ISO from ClinVar PMID:16815917
- Notch1 (notch receptor 1): ISO from ClinVar
- Amer3 (APC membrane recruitment protein 3): ISO from ClinVar PMID:32641753
- Asxl3 (ASXL transcriptional regulator 3): ISO from ClinVar PMID:25741868
- Eftud2 (elongation factor Tu GTP binding domain containing 2): ISO from ClinVar PMID:32641753
- Zfp148 (zinc finger protein 148): ISO from ClinVar PMID:25741868
- Kmt2d (lysine methyltransferase 2D): ISO from ClinVar PMID:25741868
- Rhoa (ras homolog family member A): ISO from ClinVar PMID:25741868
- Epg5 (ectopic P-granules 5 autophagy tethering factor): ISO from ClinVar PMID:25741868
- Champ1 (chromosome alignment maintaining phosphoprotein 1): ISO from ClinVar PMID:23020937
- Ep300 (EP300 lysine acetyltransferase): ISO from ClinVar
- Fgfr2 (fibroblast growth factor receptor 2): ISO from ClinVar PMID:10618369
- Sos1 (SOS Ras/Rac guanine nucleotide exchange factor 1): ISO from ClinVar PMID:17143282

Disease: Pyelectasis
Dilation of fetal KIDNEY PELVIS. It is a common PRENATAL ULTRASONOGRAPHY finding with no significant long-term sequelae.
Identifier: DOID:9008189
Synonyms: Fetal Pyelectases; Fetal Pyelectasis; Prenatal Fetal Pyelectases; Prenatal Fetal Pyelectasis; Pyelectases
Parent terms: is a Urogenital Abnormalities; is a Fetal Diseases
